# Wolf-Hirschhorn Syndrome

Organism: Homo sapiens
Source: Enrichr library DisGeNET
Set type: genes associated with a disease
Resource: https://www.disgenet.org

Genes (19):
FGFR3, SET, MSX1, CDKN2A, ZNF141, CPLX1, WTRS, LAP3, HTC2, LETM1, WFS1, NSD2, CTBP1, FGFRL1, SLBP, IL33R, NICOL1, NELFA, WHCR
